# ERF (ETS2 repressor factor)

Organism: Homo sapiens
Source: ChEA3, Enrichr query co-occurrence library
Content: the 300 genes that most often appear with the factor in gene lists submitted for enrichment analysis

Co-occurring genes (299):
JUNB, BHLHE40, EGR1, NCOA3, JUN, JUND, PXDN, HOOK2, FOSL2, CIC, FOS, DDIT4, PGAP3, LMNA, MIDN, MYC, NR4A1, CDKN1A, DUSP12, IER2, ZFP36L1, GADD45B, RARA, DUSP6, FSCN1,
NCOR2, LRIG1, PLEC, NAB2, ATF3, BCL3, ID3, RHOB, ZFP36, HHAT, ITM2C, SOCS3, TRAF3, BTG2, PKN1, AURKB, PIM3, KDM6B, ZFP36L2, DDR2, KLF6, KLF4, CCND1, EGR3, GDF15,
FASN, EGR2, POLR1G, SMAD3, HMGA1, MAFF, AHNAK, SGK1, CTDSP2, MLF2, MRTFA, ZYX, ID1, BCL6, CEBPB, TRIB1, GATD3, TNFRSF12A, MARCKSL1, EPHA2, TCF7L1, FOSB, ZBTB7A, CSRNP1, SMAD7,
NFKB2, HSPB1, BCL9L, ID2, CKB, PHLDA1, SOX4, MEF2D, PDPK1, JUP, SLC7A5, DNPEP, NR4A2, CELSR1, NFKBIA, FLNB, KLF10, IRS2, KLF13, IER3, CCN1, PMEPA1, IER5, DUSP5, SPRY2,
ENC1, PRNP, TGIF1, PRKCSH, EFHD2, DBN1, NFIX, MNT, NOTCH1, VIM, SRCAP, FOXO3, TXNIP, SERPINH1, SSBP4, PTBP1, PTP4A3, IRF2BP2, LDLR, VEGFA, BAIAP2, TNRC18, TAGLN2, ACTN1, KLF16,
PPP1R15A, ETV5, LONP1, CCN2, SIK1, SERPINB8, TLE3, ETS2, PDLIM7, SMIM29, AHDC1, DPYSL2, FEM1C, AGRN, ERRFI1, PLK2, EFNA2, MCL1, HMOX1, SBNO2, TINAGL1, ARHGDIA, FANCA, KLF9, ZBTB7B,
SERPINE1, NFIC, IRF1, IER5L, NPPC, JAG1, SOX9, ARID5B, FLNA, MYH9, MKNK2, ITGA5, SLC2A1, INSIG1, ACTB, MARCKS, CITED2, SREBF1, KHSRP, HBEGF, CDC42EP1, H2AX, ARHGEF2, LTBP4, RUNX1,
TRIM28, CRIP2, IGFBP4, TRAF4, FOSL1, GC, COL18A1, CEBPD, LDB2, DLEC1, IRF2BPL, SERTAD1, NDRG1, SDC4, PTMS, LASP1, NFIL3, KLF2, SLC38A2, ADAMTS1, MAZ, ETS1, CBX4, INF2, NR4A3,
RGS2, MT2A, RARG, FADS1, SRF, UBTF, SREBF2, CIRBP, NR5A1, STAT3, CCND2, PRR12, TNFAIP3, BCL2L1, CEBPA, HSPA8, AKAP12, PPP1R9B, ARID1A, GAPDH, HSPG2, MAFB, DOT1L, THBS1, TRIM8,
PFKFB3, PLK3, PLPPR3, BCAR1, NR1D1, UBALD1, ATF4, MELTF, LFNG, PLXNB2, SLC2A3, SLC1A5, MRPS12, PIGU, DUSP4, RELB, GIT1, PRRC2A, MYBL2, SLC20A1, HSP90AA1, LGALS1, EPAS1, SLC29A1, PIEZO1,
RXRA, ADM, CD44, TGFB1, HNRNPU, COLEC11, SQSTM1, TAMALIN, TSC22D1, FOXO1, ALDOA, TOB1, ARID5A, KLF5, GLUL, GSE1, NIBAN2, CXXC5, CACNA1A, GADD45A, MKI67, SPARC, THRA, ETV4, GADD45G,
NECTIN2, RNASE12, LMNB1, SPRY4, BRD2, EIF4EBP1, PFN1, FKBP5, PTMA, DDOST, KMT2B, NR2F6, SLC16A3, MMP14, HSP90AB1, FN1, ZMIZ1, CHD4, BBC3, TTYH3, ACTN4, ZMYND8, ICAM1, HIC1
